HOXB13 human tf ARCHS4 coexpression
Homo sapiens, Enrichr library ARCHS4 TFs Coexp

Set type: genes whose expression correlates most with the named gene across public RNA-seq samples
Resource: http://amp.pharm.mssm.edu/archs4

Genes (299):
FSIP2, MCF2L2, FAM120C, DNAJB8, NDRG1, RP11-457D20.2, FRK, AL023806.1, FAM27D1, ELOA2, SPATA31E1, INTU, GPR137, GOLGA6D, RP11-1023L17.2, GOLGA6C, RBM47, PLPP1, FAM228B, SHISAL2A, ACTL7B, CHRNA2, GOLGA6L3P, CSTPP1, KYNU,
SIM2, FAM174B, SARM1, PHF12, GOLGA6L17P, EFCAB12, PIPSL, RP11-727F15.14, POU2AF1, TRGV9, GARIN4, RP11-613H2.1, AR, ACACA, KASH5, LMAN1L, SLC30A4, RP11-844G16.1, SULT1B1, BORCS8, LTBP3, AIDA, SPATA31F1, TMPRSS2, SPATA3,
NAV3, WTIP, POTEC, SLC45A3, CANT1, SZT2, AC079753.4, TMEM212, CCDC169, TRPM4, CFAP69, TSSK2, CTB-134H23.2, NPIPB4, NUPR1, LINC02898, ACKR2, RP11-404K5.2, SRMS, RP11-452D2.2, TPD52, FAM9A, RP11-810K23.10, CPNE4, KIAA1328,
AC079248.1, SPON2, RP11-455G16.1, ASTN2, PCSK4, MTRFR, WFDC1, RP11-749H20.3, MIPOL1, SRRM5, TGM4, USP54, ATXN3, RP11-12A20.7, RPAP2, EPN3, SPDEF, AC005077.14, AC130709.1, TNP1, RASEF, TMEM191B, RP11-578F21.4, RERE, TTC34,
CACNA1B, RNFT2, RP11-244K5.6, TDRD1, RP11-47I22.4, PDE10A, CFAP144P1, SEPTIN7P2, TMEM182, CWH43, TPH2, KCNV1, KCNJ6, TRPM8, RP11-536C10.3, CCDC185, GARIN3, SLC4A5, C10orf53, AMD1, FAM241A, PCSK5, KLK4, RP11-574M7.1, SPTBN2,
SMG1P7, FAM169BP, SPEM2, GADL1, KLK2, RNF151, CCDC125, CLDN8, HTN1, RP11-24M17.5, C1orf116, RP11-434D2.9, TMCO5A, AL121578.7, TRPV6, AL136097.1, STEAP2, RP11-566K19.5, C20orf141, TRIM17, IGSF9, RPS6KL1, TEX35, ARFGEF3, NRN1,
RP11-124L9.2, FOXA1, RP11-823P9.3, MAB21L3, ZC3H11D, ARL10, DLGAP3, AC026150.6, SLFNL1, SMKR1, ERVW-1, NOPCHAP1, ARHGAP6, WNK2, NDP, MC2R, CARD10, SH3RF1, C9orf152, TMEM191A, STK33, KCNJ5, PABPC1L2A, SPATA20, INO80C,
TBX3, FAM187B, RGP1, FOXI2, RP11-822E23.6, STEAP1, TAC4, MSMP, CSMD1, PARP11, TMEM78, RP11-100G15.12, TARM1, ERGIC1, NUMA1, AKR1B15, NETO1, RP11-526A4.1, KRT26, PRUNE2, IHH, ATP9B, AC009299.4, GOLGA6L7, SCLY,
KCNK6, GOLGA6L5P, RP11-814E24.1, RPL7P16, CLN5, CCDC122, RP11-402G3.5, GOLGA2P9, PRAC2, SIPA1L3, PRR30, FAM238B, AGO2, TMEM191C, RP1-130L23.1, LELP1, SORD, HOXA13, FOLH1, FAM27E3, BCAM, ASB3, AL138479.3, ADAMTSL3, FLRT2,
EVX2, NEDD4, SLC22A20P, MTCL2, ANKLE1, MYLK3, HLA-V, HOMER2, MUC3A, EHF, KDELR1, LOXHD1, ZNF585B, RP11-974F13.5, GOLGA6L2, ACP3, ADRB3, MARK2, FBXO15, PDP2, RP11-104H15.12, OR51E2, PMEPA1, LRRC26, GRHL2,
MESP1, REXO1L1P, CRISP3, STARD9, RP11-483E23.2, ZNF670-ZNF695, H1-7, TBC1D29P, GOLGA6L10, TTC7B, HLA-F, CPSF1P1, GRM2, SHISA9, PRAC1, SLC44A3-AS1, PPIAL4G, UNC80, ADAM32, GTF2IP20, CMSS1, AP002962.1, CASZ1, MROH7, LTBR,
TRGC1, SHANK1, ZNF385B, SRD5A1, GARIN5B, MTARC1, SPATA32, MCCC2, NFIX, GARIN6, KLK3, BTBD19, P4HA2, ADAP1, PDE9A, WDPCP, RP11-216M21.1, CCDC144A, GOLGA6L6, ABHD2, HOMER2P1, DOP1B, ADGRF2P, GOLGA6L22
